termination of RNA polymerase I transcription
Sus scrofa, Gene Ontology annotations

A transcription termination process that completes the production of a ribosomal RNA transcript. RNAP I termination requires binding of a terminator protein to specific sequences downstream of the transcription unit.

Identifier: GO:0006363
Synonyms: RNA polymerase I transcription termination; transcription termination from Pol I promoter; transcription termination from RNA polymerase I promoter
Parent terms: is a DNA-templated transcription termination; part of transcription by RNA polymerase I
Aspect: biological process
Evidence codes: IBA biological aspect of ancestor; IEA electronic annotation; ISS sequence or structural similarity

Genes annotated directly (3):
- CAVIN1 (caveolae associated protein 1): involved in, IBA; IEA
- TTF1 (transcription termination factor 1): involved in, IBA
- LIPE (lipase E, hormone sensitive type): involved in, ISS PMID:9582279
